# alcohol catabolic process (GO:0046164)

Organism: Drosophila melanogaster
Source: FlyEnrichr library GO Biological Process GeneRIF Predicted zscore
Set type: genes predicted for the term from their co-expression with genes already linked to it

Genes (96):
bchs lap sdt miple1 ths Syt1 pHCl-1 Rbp fred nSyb Rab3 unc-104 stmA unc80 CaMKII fwe Nrx-1 Cadps Tusp EndoA Snap25 unc79 Rh5 Nep3 List
Ace Nlg3 ninaB CASK wit qvr norpA tutl Gfrl DopEcR Octalpha2R Mctp cpo nwk Galphao Appl Tace csw PPO2 Mob2 sgg Pdh Aplip1 Nlg2 Lar
cmpy Syn pan trp Oamb brp rg Lis-1 Dscam2 alphaSnap Hs3st-A bdl t shi tau Sh Zyx 5-HT1A Syt4 Arr2 mGluR futsch comt Pur-alpha cpx
na sky Cow unc-13 Sik2 ninaC Cds Plc21C Ggamma1 Galphaq inaD Schip1 Fife Actbeta 5-HT2B tow Fbxl4 Rh7 Shal Pde6 Khc-73
